# MSI2

Organism: Homo sapiens
Source: miEAA, NPInter precursor

microRNAs (3):
hsa-mir-150 hsa-mir-181c hsa-mir-181d
